Organism: Homo sapiens
Source: Alliance of Genome Resources disease annotations
Evidence codes: IAGP association of genotype and phenotype; IEA electronic annotation

Associated genes (1):
- CHAT (choline O-acetyltransferase): implicated, IAGP; IAGP PMID:11172068 | implicated via orthology, IEA based on Chat (Mmu)

Disease: congenital myasthenic syndrome 6
A congenital myasthenic syndrome characterized by autosomal recessive inheritance of a presynaptic defect resulting in onset of muscle weakeness in infancy or early childhood and a tendency to have sudden apneic episodes that has material basis in homozygous or compound heterozygous mutation in the CHAT gene on chromosome 10q.
Identifier: DOID:0110671
Synonyms: CHAT-related condition; CMS1A2; CMS6; CMSEA; CMS Ia2; congenital myasthenic syndrome 6, presynaptic
Parent terms: is a autosomal recessive disease; is a congenital myasthenic syndrome; is a myasthenia gravis; is a Apnea
